Organism: Homo sapiens
Source: Harmonizome dataset Reactome Pathways 2024
Set type: pathway
Association: protein-pathway associations from curated pathways
Measurement: association by literature curation

Genes (9):
EPM2A, GYG1, GYS1, NHLRC1, PPP1R3C, RPS27A, UBA52, UBB, UBC

Gene set: Myoclonic epilepsy of Lafora
Link: https://reactome.org/PathwayBrowser/#/R-HSA-3785653
